Gene set: TG(18:0/20:0/20:4(5Z,8Z,11Z,14Z))[iso6]
Species: Homo sapiens
Database: Harmonizome dataset HMDB Metabolites of Enzymes
Link: http://www.hmdb.ca/metabolites/HMDB05401
Set type: metabolite
Association: protein-metabolite associations by manual literature curation
Measurement: association by literature curation

Genes (30):
- APOC2 (apolipoprotein C2)
- CEL (carboxyl ester lipase)
- CES1 (carboxylesterase 1)
- CPT1A (carnitine palmitoyltransferase 1A)
- CPT1B (carnitine palmitoyltransferase 1B)
- CPT2 (carnitine palmitoyltransferase 2)
- DGAT1 (diacylglycerol O-acyltransferase 1)
- DGAT2 (diacylglycerol O-acyltransferase 2)
- GPAT3 (glycerol-3-phosphate acyltransferase 3)
- LIPA (lipase A, lysosomal acid type)
- LIPC (lipase C, hepatic type)
- LIPE (lipase E, hormone sensitive type)
- LIPF (lipase F, gastric type)
- LIPG (lipase G, endothelial type)
- LPL (lipoprotein lipase)
- MGLL (monoglyceride lipase)
- MOGAT1 (monoacylglycerol O-acyltransferase 1)
- MOGAT2 (monoacylglycerol O-acyltransferase 2)
- MOGAT3 (monoacylglycerol O-acyltransferase 3)
- MTTP (microsomal triglyceride transfer protein)
- P4HB (prolyl 4-hydroxylase subunit beta)
- PLB1 (phospholipase B1)
- PLIN4 (perilipin 4)
- PNLIP (pancreatic lipase)
- PNLIPRP1 (pancreatic lipase related protein 1)
- PNLIPRP2 (pancreatic lipase related protein 2 (gene/pseudogene))
- PNLIPRP3 (pancreatic lipase related protein 3)
- PNPLA2 (patatin like domain 2, triacylglycerol lipase)
- PNPLA3 (patatin like domain 3, 1-acylglycerol-3-phosphate O-acyltransferase)
- PNPLA4 (patatin like domain 4, phospholipase and triacylglycerol lipase)
